Tomato yellow leaf curl China virus: curated Gene Ontology annotations
Source: UniProt-GOA
Evidence codes: ISS sequence or structural similarity

host cell cytoplasm (cellular component, GO:0030430)
- C2 (Transcriptional activator protein): located in, ISS

host cell nucleus (cellular component, GO:0042025)
- C2: located in, ISS
